Organism: Homo sapiens
Source: miEAA, miRTarBase mature

microRNAs (63):
hsa-miR-7847-3p hsa-miR-122-3p hsa-miR-3121-3p hsa-miR-3909 hsa-miR-6883-3p hsa-miR-3612 hsa-miR-1915-3p hsa-miR-1208 hsa-miR-4286 hsa-miR-3613-3p hsa-miR-6780a-3p hsa-miR-548z hsa-miR-6760-3p hsa-miR-548h-3p hsa-miR-4326 hsa-miR-4723-3p hsa-miR-3183 hsa-miR-548am-3p hsa-miR-1207-3p hsa-miR-4740-3p hsa-miR-548ae-3p hsa-miR-2355-3p hsa-miR-7111-3p hsa-miR-7110-3p hsa-miR-6747-3p
hsa-miR-1976 hsa-miR-548ac hsa-miR-584-3p hsa-miR-6880-5p hsa-miR-3940-3p hsa-miR-4778-3p hsa-miR-548d-3p hsa-miR-548j-3p hsa-miR-548x-3p hsa-miR-548ah-3p hsa-miR-6817-3p hsa-miR-6873-3p hsa-miR-6769b-3p hsa-miR-646 hsa-miR-6764-5p hsa-miR-6749-3p hsa-miR-548bb-3p hsa-miR-330-3p hsa-miR-4722-3p hsa-miR-4279 hsa-miR-650 hsa-miR-6778-3p hsa-miR-4646-3p hsa-miR-4726-3p hsa-miR-6807-5p
hsa-miR-552-5p hsa-miR-6840-3p hsa-miR-4277 hsa-miR-548aq-3p hsa-miR-548aj-3p hsa-miR-6727-3p hsa-miR-6881-3p hsa-miR-5009-3p hsa-miR-6875-3p hsa-miR-4524a-3p hsa-miR-676-3p hsa-miR-6852-3p hsa-miR-4443

microRNA set: CCBE1
